Organism: Homo sapiens
Source: ChEA3 tissue library, osteoblast
Content: genes co-expressed with the factor in samples of this tissue

Co-expressed genes (300):
TASP1, AP5M1, CDC37L1, ATE1, KRABD5, ZNF254, CSNK1G3, DNAJC24, ATF2, COP1, ZCCHC7, CAPZA2, RIC8B, PRPF18, NAA30, OTULIN, CUL5, ZNF845, ZNF480, PPP1R2, PARG, PTPN4, CCDC126, MSANTD4, SLC25A46,
ZNF227, FAM135A, DTD2, CRK, RBM41, DCUN1D1, BNIP2, LAMTOR3, RHOT1, PNPLA8, CMTM6, SAYSD1, MIER1, ARMC8, PPP4R2, ZNF570, ZNF28, MRPL19, TRIM23, ARL5A, RAB33B, ZNF586, TRAPPC8, TRMT11, TOPORS,
PUS3, SEPSECS, TANK, GNPAT, MTERF1, SNX6, TRIM13, RBM45, ZNF613, ZNF790, TTC33, RO60, KLHL28, SNX4, ATMIN, ZNF322, DYM, PHF20L1, MAP2K4, WASHC4, DNAJB14, STAM2, PANK3, RB1CC1, RP11-113D6.10,
PANK1, VAPA, ZBTB10, ZNF277, GNAQ, INTS10, PIBF1, PEX13, NMD3, GCFC2, NECAB1, ANKAR, LNX2, ZNF197, STRN3, KLHL7, MICU3, ZBTB41, RESF1, ZNF420, BAG4, SNX16, ZNF614, SPRTN, ZNF2,
SPATA7, MIB1, FBXO28, FRS2, AC013264.1, ZNF624, SNX7, UBE2W, SNX13, AGL, REEP3, STXBP4, CYP20A1, TRAPPC6B, CHIC1, TWF1, TMLHE, POLR2M, ZNF626, TMEM33, PIK3C2A, RNF180, MYNN, SKIC3, USP15,
RAB3GAP2, LZIC, SYCP3, ENPP7P8, ZNF271P, ZYG11B, RDH11, GTPBP10, ZNF644, THAP9, RP11-33B1.1, PTAR1, MED13, CARNMT1, RAP2A, VPS50, UBE2D1, PGGT1B, OXNAD1, KCNIP4, OXR1, DENND1B, PYGO1, SPAST, RP4-597J3.1,
CAPN7, ASNSD1, TNKS2, BEND6, SENP8, ZNF221, PDZD8, GNA13, RP11-210N13.1, LARP1B, WWP1, RICTOR, SLC2A3P4, ZNF625, SLC39A9, ARFGEF2, ZZZ3, ZNF484, CIBAR1, RP11-147I3.1, BROX, VCPIP1, ZNF35, ARL15, ACSL3,
ZNF569, FAM114A2, ZNF81, FAM151B, ZBTB33, ZNF286A, KBTBD6, ATAD2B, WDR5B, CLHC1, GPATCH2L, PALS2, AP000866.1, RP11-709A23.2, WDR89, ABHD17B, TBCEL, BRWD1, PFKFB2, TET2, ZNF776, ZNF485, ZNF563, ARMC1, UBE2Q2,
ZNF252P, FBXW11, IDE, CDC42SE2, ZNF487, ZNF836, ZNF652, HECA, BTBD10, FBXO3, ZNF627, RP11-403I13.4, CCDC91, ZNF680, TMEM167A, RP11-206L10.8, C19orf12, METTL25, PHTF1, DMXL1, ZNF573, ZNF780A, FGFR1OP2, UFSP2, GAN,
UTP23, HACE1, USP16, LYPLAL1, APPBP2, FER, C3orf49, CSPP1, ZNF813, ZBTB11, ANGPTL3, TMTC3, IMPACT, ARHGAP12, RFK, WDR7, TBC1D12, KLHL9, FAM76A, DCAF10, GDAP2, TMEM135, PDCL, RLIM, PIGB,
SLC25A51, ZNF253, RP11-123C21.2, EPM2A, USP34, SRFBP1, UBR2, ACAP2, HOOK3, MIER3, SLC30A7, DPY19L2P3, DNAJC28, SMAD5, ZNF638, ZNF280D, HNMT, AASDHPPT, RP11-174O3.3, EPC1, TBC1D23, STRN, TRMT5, RP11-701H24.9, ARL14EP,
ZNF14, MRPS30, ZNF565, ZNF136, ANKRD50, LNPEP, PPP2R5C, CHD9, SETX, HYCC2, RP11-123C21.3, RANBP2, RAB11FIP2, DCP2, COMMD2, RBM12B, KIAA0825, THAP5, PRDM5, ZFP30, ZNF417, SLK, ATG2B, CLASP2, DSE

Transcription factor: ZNF564 (zinc finger protein 564)
